Organism: Mus musculus
Source: Mouse Genome Informatics, Mammalian Phenotype annotations of single-gene genotypes

Genes whose perturbation gives this phenotype (6):
- Cftr (CF transmembrane conductance regulator): Cftr<tm1Unc>/Cftr<tm1Unc> PMID:1380723; Cftr<tm1Hgu>/Cftr<tm1Hgu> PMID:7540910
- Gmnc (geminin coiled-coil domain containing): Gmnc<tm1a(KOMP)Wtsi>/Gmnc<tm1a(KOMP)Wtsi> PMID:26882546; Gmnc<tm1.1Strc>/Gmnc<tm1.1Strc> PMID:26933123
- Hoxa5 (homeobox A5): Hoxa5<tm1.2Ljea>/Hoxa5<tm1.2Ljea> PMID:17417799; Hoxa5<tm1Rob>/Hoxa5<tm1Rob> PMID:17003488
- Il4ra (interleukin 4 receptor, alpha): Il4ra<tm2Tch>/Il4ra<tm2Tch> PMID:19770271
- Lpo (lactoperoxidase): Lpo<em1Zlu>/Lpo<em1Zlu> PMID:34127712
- Relb (Relb proto-oncogene, NFKB subunit): Relb<tm1Brv>/Relb<tm1Brv> PMID:10940923

Phenotype: increased respiratory mucosa goblet cell number
greater number of the cells of the respiratory epithelial lining that produce and secrete mucins
Identifier: MP:0010861
Synonyms: respiratory mucosa goblet cell hyperplasia
Parent terms: is a abnormal respiratory mucosa goblet cell morphology
